Echovirus E13 3D
Homo sapiens, Enrichr library Virus-Host PPI P-HIPSTer 2020

Set type: human proteins that interact, or are predicted to interact, with a virus or viral protein
Resource: http://phipster.org/

Genes (46):
- ACTN1 (actinin alpha 1)
- ACTN4 (actinin alpha 4)
- ALB (albumin)
- APP (amyloid beta precursor protein)
- ATM (ATM serine/threonine kinase)
- ATP1B1 (ATPase Na+/K+ transporting subunit beta 1)
- BAG3 (BAG cochaperone 3)
- BRCA1 (BRCA1 DNA repair associated)
- CD55 (CD55 molecule (Cromer blood group))
- CD8A (CD8 subunit alpha)
- CDK2 (cyclin dependent kinase 2)
- CUL1 (cullin 1)
- CUL3 (cullin 3)
- CXADR (CXADR cell adhesion molecule)
- CYC1 (cytochrome c1)
- EGFR (epidermal growth factor receptor)
- ELAVL1 (ELAV like RNA binding protein 1)
- ESR1 (estrogen receptor 1)
- EZR (ezrin)
- GRB2 (growth factor receptor bound protein 2)
- GSK3B (glycogen synthase kinase 3 beta)
- HBM (hemoglobin subunit mu)
- HDAC1 (histone deacetylase 1)
- HSPA4 (heat shock protein family A (Hsp70) member 4)
- ING2 (inhibitor of growth family member 2)
- MSN (moesin)
- NPM1 (nucleophosmin 1)
- PLS3 (plastin 3)
- POU2F1 (POU class 2 homeobox 1)
- PSMD1 (proteasome 26S subunit, non-ATPase 1)
- RAD23B (RAD23 nucleotide excision repair protein B)
- SFN (stratifin)
- STAT3 (signal transducer and activator of transcription 3)
- SUMO2 (small ubiquitin like modifier 2)
- TAP2 (transporter 2, ATP binding cassette subfamily B member)
- TERF2 (telomeric repeat binding factor 2)
- TP53 (tumor protein p53)
- TRIB3 (tribbles pseudokinase 3)
- UBC (ubiquitin C)
- UBD (ubiquitin like modifier D)
- YWHAB (tyrosine 3-monooxygenase/tryptophan 5-monooxygenase activation protein beta)
- YWHAE (tyrosine 3-monooxygenase/tryptophan 5-monooxygenase activation protein epsilon)
- YWHAG (tyrosine 3-monooxygenase/tryptophan 5-monooxygenase activation protein gamma)
- YWHAH (tyrosine 3-monooxygenase/tryptophan 5-monooxygenase activation protein eta)
- YWHAQ (tyrosine 3-monooxygenase/tryptophan 5-monooxygenase activation protein theta)
- YWHAZ (tyrosine 3-monooxygenase/tryptophan 5-monooxygenase activation protein zeta)
